cardiolipin acyl-chain remodeling
Xenopus tropicalis, Gene Ontology annotations

Remodeling the acyl chains of premature (de novo synthesized) cardiolipin (1,3-bis(3-phosphatidyl)glycerol), through sequential deacylation and re-acylation reactions, to generate mature cardiolipin containing high-levels of unsaturated fatty acids.

Identifier: GO:0035965
Synonyms: cardiolipin acyl-chain remodelling
Parent terms: is a cardiolipin metabolic process
Aspect: biological process
Evidence codes: IBA biological aspect of ancestor

Genes annotated directly (2):
- pla2g6 (phospholipase A2 group VI): involved in, IBA
- tafazzin (tafazzin, phospholipid-lysophospholipid transacylase): involved in, IBA
